Heart - Atrial Appendage Male 30-39
Homo sapiens, Enrichr library GTEx Tissues V8 2023

Set type: genes expressed above or below average in a tissue or tissue sample
Resource: https://gtexportal.org/home/

Up-regulated or higher (100):
- COXFA4 (cytochrome c oxidase associated subunit FA4)
- TMT1B (thiol methyltransferase 1B)
- HCN4 (hyperpolarization activated cyclic nucleotide gated potassium channel 4)
- C14orf180 (chromosome 14 open reading frame 180)
- CIB2 (calcium and integrin binding family member 2)
- PTGDS (prostaglandin D2 synthase)
- GLP1R (glucagon like peptide 1 receptor)
- RYR2 (ryanodine receptor 2)
- KCNIP2 (potassium voltage-gated channel interacting protein 2)
- HHATL (hedgehog acyltransferase like)
- MYLK3 (myosin light chain kinase 3)
- FITM2 (fat storage inducing transmembrane protein 2)
- COX7B (cytochrome c oxidase subunit 7B)
- RD3L (RD3 like)
- PXDNL (peroxidasin like)
- TBX20 (T-box transcription factor 20)
- SLC41A1 (solute carrier family 41 member 1)
- NPPA (natriuretic peptide A)
- OTOGL (otogelin like)
- DOK7 (docking protein 7)
- TSPAN18 (tetraspanin 18)
- NDUFA1 (NADH:ubiquinone oxidoreductase subunit A1)
- NRTN (neurturin)
- RILPL1 (Rab interacting lysosomal protein like 1)
- MT1HL1 (metallothionein 1H like 1)
- FBXO40 (F-box protein 40)
- EIF1B (eukaryotic translation initiation factor 1B)
- NDUFA8 (NADH:ubiquinone oxidoreductase subunit A8)
- LPAR3 (lysophosphatidic acid receptor 3)
- EIF1AY (eukaryotic translation initiation factor 1A Y-linked)
- TNNI3K (TNNI3 interacting kinase)
- ASPG (asparaginase)
- PPP1R3G (protein phosphatase 1 regulatory subunit 3G)
- IGSF5 (immunoglobulin superfamily member 5)
- NMRK2 (nicotinamide riboside kinase 2)
- NKX2-6 (NK2 homeobox 6)
- PAM (peptidylglycine alpha-amidating monooxygenase)
- MYZAP (myocardial zonula adherens protein)
- NDUFB1 (NADH:ubiquinone oxidoreductase subunit B1)
- ADAMTSL2 (ADAMTS like 2)
- ACTC1 (actin alpha cardiac muscle 1)
- DHRS7C (dehydrogenase/reductase 7C)
- CSDC2 (cold shock domain containing C2)
- MYOZ2 (myozenin 2)
- SMPX (small muscle protein X-linked)
- BMP10 (bone morphogenetic protein 10)
- SHD (Src homology 2 domain containing transforming protein D)
- TBX5 (T-box transcription factor 5)
- FGF12 (fibroblast growth factor 12)
- CORIN (corin, serine peptidase)
- TNNT2 (troponin T2, cardiac type)
- PLA2G5 (phospholipase A2 group V)
- TMEM182 (transmembrane protein 182)
- HRC (histidine rich calcium binding protein)
- CRIP2 (cysteine rich protein 2)
- COX7A1 (cytochrome c oxidase subunit 7A1)
- MYH6 (myosin heavy chain 6)
- LRRC10 (leucine rich repeat containing 10)
- FAM216B (family with sequence similarity 216 member B)
- DKK3 (dickkopf Wnt signaling pathway inhibitor 3)
- NDUFAB1 (NADH:ubiquinone oxidoreductase subunit AB1)
- SCN5A (sodium voltage-gated channel alpha subunit 5)
- POPDC2 (popeye domain cAMP effector 2)
- DAND5 (DAN domain BMP antagonist family member 5)
- NUDT8 (nudix hydrolase 8)
- CYCS (cytochrome c, somatic)
- S100A1 (S100 calcium binding protein A1)
- ALPK2 (alpha kinase 2)
- HSPB7 (heat shock protein family B (small) member 7)
- NEBL (nebulette)
- OR10P1 (olfactory receptor family 10 subfamily P member 1)
- C1orf105 (chromosome 1 open reading frame 105)
- GATA4 (GATA binding protein 4)
- GRXCR2 (glutaredoxin and cysteine rich domain containing 2)
- ANKRD1 (ankyrin repeat domain 1)
- LAPTM4B (lysosomal protein transmembrane 4 beta)
- ITGB1BP2 (integrin subunit beta 1 binding protein 2)
- NKX2-5 (NK2 homeobox 5)
- MTUS2 (microtubule associated scaffold protein 2)
- HSPB2 (heat shock protein family B (small) member 2)
- TECRL (trans-2,3-enoyl-CoA reductase like)
- SBK3 (SH3 domain binding kinase family member 3)
- RBPMS2 (RNA binding protein, mRNA processing factor 2)
- SLC4A3 (solute carrier family 4 member 3)
- ADAMTS7 (ADAM metallopeptidase with thrombospondin type 1 motif 7)
- MYBPHL (myosin binding protein H like)
- MYL4 (myosin light chain 4)
- OR8B8 (olfactory receptor family 8 subfamily B member 8)
- SBK2 (SH3 domain binding kinase family member 2)
- FGF23 (fibroblast growth factor 23)
- FAM78A (family with sequence similarity 78 member A)
- MSRB2 (methionine sulfoxide reductase B2)
- CASQ2 (calsequestrin 2)
- RABGAP1L (RAB GTPase activating protein 1 like)
- HSPB3 (heat shock protein family B (small) member 3)
- MYL7 (myosin light chain 7)
- MYBPC3 (myosin binding protein C3)
- BCO2 (beta-carotene oxygenase 2)
- UQCRB (ubiquinol-cytochrome c reductase binding protein)
- WNK2 (WNK lysine deficient protein kinase 2)
